# familial GPIHBP1 deficiency

Organism: Rattus norvegicus
Source: Alliance of Genome Resources disease annotations
Evidence codes: IEA electronic annotation

A familial chylomicronemia syndrome characterized by refactory fasting hyperchylomicronemia, and elevated plasma triglyceride levels that has material basis in homozygous or compound heterozygous mutation in the GPIHBP1 gene on chromosome 8q24.3.

Associated genes (1):
- Gpihbp1 (glycosylphosphatidylinositol anchored high density lipoprotein binding protein 1): implicated via orthology, IEA based on GPIHBP1 (Hsa)

Identifier: DOID:0111420
Synonyms: familial glycosylphosphatidylinositol-anchored high density lipoprotein-binding protein 1 deficiency; GPIHBP1-RELATED CONDITION; hyperlipoproteinemia type 1D; hyperlipoproteinemia type ID
Parent terms: is a familial chylomicronemia syndrome; is a familial lipoprotein lipase deficiency; is a Hyperlipoproteinemias
